TIMM10B (Homo sapiens): relations recorded in curated interaction databases

TIMM10B interacts with ADCYAP1 (IntAct/BioGRID) [PMID 26186194, 28514442, 33961781]; AGK (IntAct/BioGRID) [PMID 28514442, 28712724, 33961781]; ATP6V1D (BioGRID) [PMID 33961781]; CNOT11 (BioGRID) [PMID 33961781]; CYP2A13 (BioGRID) [PMID 33961781]; EIF3F (IntAct/BioGRID) [PMID 32296183]; FAM120AOS (BioGRID) [PMID 33961781]; HGS (IntAct/BioGRID) [PMID 32296183]; HNF4A (BIND) [PMID 14988562]; HPSE2 (BioGRID) [PMID 33961781]; IGF2R (BioGRID) [PMID 22939629]; KLHL38 (IntAct/BioGRID) [PMID 32296183]; MBD3 (IntAct/BioGRID) [PMID 32296183]; MEIS2 (IntAct/BioGRID) [PMID 32296183]; MRPL51 (BioGRID) [PMID 33961781]; MSI2 (IntAct/BioGRID) [PMID 26186194, 28514442, 33961781]; PNKD (BioGRID) [PMID 33961781]; PNOC (BioGRID) [PMID 33961781]; PRDM1 (IntAct/BioGRID) [PMID 35140242]; PRKCE (BioGRID) [PMID 33961781]; STX7 (BioGRID) [PMID 22939629]; SUGP2 (BioGRID) [PMID 22939629]; TAF1 (BIND) [PMID 12808131]; TIMM10 (IntAct/BioGRID/HPRD) [PMID 14726512, 33961781]; TIMM22 (IntAct/HPRD) [PMID 14726512].
TIMM10B interacts with TIMM9 (IntAct/HPRD) [PMID 14726512]; TTLL4 (BioGRID) [PMID 33961781].
TIMM10B is in a complex with TIMM10 (IntAct) [PMID 14681455, 14726512, 32901109]; TIMM9 (IntAct) [PMID 14681455, 14726512, 32901109].